Organism: Homo sapiens
Source: miEAA, miRTarBase mature

microRNAs (1):
hsa-miR-335-5p

microRNA set: VPS9D1
